Organism: Canis lupus familiaris
Source: Gene Ontology annotations
Aspect: biological process
Evidence codes: IBA biological aspect of ancestor; IEA electronic annotation

Genes annotated directly (2):
- NECAB2 (N-terminal EF-hand calcium binding protein 2): involved in, IEA
- ACP3 (acid phosphatase 3): involved in, IBA; IEA

GO term: positive regulation of adenosine receptor signaling pathway
Any process that activates or increases the frequency, rate or extent of the adenosine receptor signaling pathway. The adenosine receptor pathway is the series of molecular signals generated as a consequence of an adenosine receptor binding to one of its physiological ligands.
Identifier: GO:0060168
Synonyms: positive regulation of adenosine receptor signalling pathway
Parent terms: is a positive regulation of G protein-coupled receptor signaling pathway; is a regulation of adenosine receptor signaling pathway
Regulates: positively regulates G protein-coupled adenosine receptor signaling pathway
